Gene list: pituicyte
Species: Homo sapiens
Database: Harmonizome dataset TISSUES Text-mining Tissue Protein Expression Evidence Scores
Description: One of the pigmented more or less fusiform cells of the stalk and posterior lobe of the pituitary gland that are usually considered to be derived from glial cells. (BRENDA Tissue and Enzyme Source Ontology, BTO_0003793)
Set type: tissue
Association: protein-tissue associations from automated text-mining of biomedical literature
Measurement: association by text-mining

Genes (67):
- AVP (arginine vasopressin)
- GALP (galanin like peptide)
- OXT (oxytocin/neurophysin I prepropeptide)
- POMC (proopiomelanocortin)
- PDCL3 (phosducin like 3)
- GFAP (glial fibrillary acidic protein)
- CRH (corticotropin releasing hormone)
- GALR2 (galanin receptor 2)
- PRL (prolactin)
- PDYN (prodynorphin)
- CNST (consortin, connexin sorting protein)
- PANX3 (pannexin 3)
- MAP2 (microtubule associated protein 2)
- GHRH (growth hormone releasing hormone)
- NPS (neuropeptide S)
- PANX2 (pannexin 2)
- TRH (thyrotropin releasing hormone)
- CDC42 (cell division cycle 42)
- TRIM37 (tripartite motif containing 37)
- NKX2-1 (NK2 homeobox 1)
- RHOD (ras homolog family member D)
- MAP4 (microtubule associated protein 4)
- AVPR1A (arginine vasopressin receptor 1A)
- PLVAP (plasmalemma vesicle associated protein)
- ETV1 (ETS variant transcription factor 1)
- ENO2 (enolase 2)
- NPR1 (natriuretic peptide receptor 1)
- GUCY2C (guanylate cyclase 2C)
- AQP4 (aquaporin 4)
- TSPO (translocator protein)
- PENK (proenkephalin)
- IGFBP5 (insulin like growth factor binding protein 5)
- VAMP3 (vesicle associated membrane protein 3)
- OLIG1 (oligodendrocyte transcription factor 1)
- TGOLN2 (trans-golgi network protein 2)
- GLRX (glutaredoxin)
- POU1F1 (POU class 1 homeobox 1)
- NPPA (natriuretic peptide A)
- SLC6A6 (solute carrier family 6 member 6)
- NCAM1 (neural cell adhesion molecule 1)
- TNC (tenascin C)
- NPPC (natriuretic peptide C)
- GALR1 (galanin receptor 1)
- PCSK6 (proprotein convertase subtilisin/kexin type 6)
- GNRH1 (gonadotropin releasing hormone 1)
- SST (somatostatin)
- MAPT (microtubule associated protein tau)
- GHRL (ghrelin and obestatin prepropeptide)
- PAM (peptidylglycine alpha-amidating monooxygenase)
- BCAN (brevican)
- SLC32A1 (solute carrier family 32 member 1)
- PANX1 (pannexin 1)
- NPTXR (neuronal pentraxin receptor)
- PTPN3 (protein tyrosine phosphatase non-receptor type 3)
- HMGB1 (high mobility group box 1)
- RAB3A (RAB3A, member RAS oncogene family)
- SYP (synaptophysin)
- PRKAR1A (protein kinase cAMP-dependent type I regulatory subunit alpha)
- IL6 (interleukin 6)
- HTR2C (5-hydroxytryptamine receptor 2C)
- NGFR (nerve growth factor receptor)
- SSTR1 (somatostatin receptor 1)
- RTN4R (reticulon 4 receptor)
- DLL4 (delta like canonical Notch ligand 4)
- IL1B (interleukin 1 beta)
- CNOT2 (CCR4-NOT transcription complex subunit 2)
- L1CAM (L1 cell adhesion molecule)
